Papilloma
Homo sapiens, Comparative Toxicogenomics Database

Identifier: MESH:D010212

Marker or mechanism genes (12):
- CCND1 (cyclin D1): PMID 12151359
- CDKN1A (cyclin dependent kinase inhibitor 1A): PMID 12151359
- EGFR (epidermal growth factor receptor): PMID 8603490
- ERBB2 (erb-b2 receptor tyrosine kinase 2): PMID 8603490
- HRAS (HRas proto-oncogene, GTPase): PMID 8330346
- NQO1 (NAD(P)H quinone dehydrogenase 1): PMID 9496914
- ODC1 (ornithine decarboxylase 1): PMID 17928125
- PTGS2 (prostaglandin-endoperoxide synthase 2): PMID 12151359, 16144915
- SOD2 (superoxide dismutase 2): PMID 11507057
- SPRR1A (small proline rich protein 1A): PMID 8617999
- TGFA (transforming growth factor alpha): PMID 8603490
- TGFB1 (transforming growth factor beta 1): PMID 20172950
